Organism: Saccharomyces cerevisiae S288C
Source: Alliance of Genome Resources disease annotations
Evidence codes: IEA electronic annotation

Associated genes (1):
- STE13 (Ste13p): implicated via orthology, IEA based on DPP6 (Hsa)

Disease: autosomal dominant intellectual developmental disorder 33
An autosomal dominant intellectual developmental disorder that has material basis in an autosomal dominant mutation of the DPP6 gene on chromosome 7q36.2.
Identifier: DOID:0070063
Synonyms: autosomal dominant intellectual disability 33; autosomal dominant mental retardation 33; autosomal dominant non-syndromic intellectual disability 33; MRD33
Parent terms: is a autosomal dominant intellectual developmental disorder
